pericellular basket
Mus musculus, Gene Ontology annotations

Ramification of basket cell axon surrounding cell bodies, forming the characteristic pericellular baskets from which the cell class derives its name.

Identifier: GO:1990030
Synonyms: peri cellular basket; peri-cellular basket
Parent terms: is a cellular anatomical structure; part of axon
Aspect: cellular component
Evidence codes: IEA electronic annotation; ISO sequence orthology

Genes annotated directly (3):
- Amigo1 (adhesion molecule with Ig like domain 1): located in, ISO; IEA
- Slc17a6 (solute carrier family 17 (sodium-dependent inorganic phosphate cotransporter), member 6): located in, ISO
- Slc17a8 (solute carrier family 17 (sodium-dependent inorganic phosphate cotransporter), member 8): located in, ISO; IEA
